# ubiquitin ligase complex scaffold activity

Organism: Drosophila melanogaster
Source: Gene Ontology annotations
Aspect: molecular function
Evidence codes: IBA biological aspect of ancestor; IDA direct assay; IPI physical interaction

The binding activity of a molecule that brings together an ubiquitin ligase and an ubiquitin ligase-substrate adaptor, permitting those molecules to function in a coordinated way.

Genes annotated directly (7):
- Cul1 (Cullin 1): enables, IPI with Roc1a PMID:11500045; IPI with ci PMID:17925225; IPI with Roc1a PMID:18698375; IBA
- Cul2 (Cullin 2): enables, IPI with Roc1a PMID:18698375; IBA
- Cul5 (Cullin 5): enables, IPI with Roc2 PMID:18698375; IBA
- Cul3 (Cullin 3): enables, IPI with Roc1a, Roc1b PMID:18698375; IPI with Roc1a PMID:26263855; IPI with Roc1b PMID:26263855; IDA (has input tor) PMID:28743001; 1 more
- Cul4 (Cullin 4): enables, IPI with Roc1a PMID:18698375; IBA
- SkpA (SKP1-related A): enables, IPI with ci PMID:17925225; IPI with fsd (part of SCF-dependent proteasomal ubiquitin-dependent protein catabolic process) PMID:21170036
- Cul6 (Cullin 6): enables, IBA

Identifier: GO:0160072
Parent terms: is a protein complex scaffold activity
